FKBP7 (Homo sapiens): relations recorded in MSigDB transcription factor motif sets

FKBP7 has its expression controlled by E4F1; PAX2.